# DIGOXIN

Organism: Homo sapiens
Source: Harmonizome dataset DGIdb Drug Targets 2026
Set type: drug
Association: protein-drug associations by data aggregation and curation
Measurement: association by data aggregation

Digitoxin beta-hydroxylated at C-12. A cardiac glycoside extracted from the foxglove plant, Digitalis lanata, it is used to control ventricular rate in atrial fibrillation and in the management of congestive heart failure with atrial fibrillation, but the margin between toxic and therapeutic doses is small. (Chemical Entities of Biological Interest Ontology, CHEBI_4551)

Genes (33):
- CST3 (cystatin C)
- SLCO4C1 (solute carrier organic anion transporter family member 4C1)
- ATP1A1 (ATPase Na+/K+ transporting subunit alpha 1)
- VIP (vasoactive intestinal peptide)
- NOS1AP (nitric oxide synthase 1 adaptor protein)
- ATP1A3 (ATPase Na+/K+ transporting subunit alpha 3)
- ATP1A4 (ATPase Na+/K+ transporting subunit alpha 4)
- ATP1B2 (ATPase Na+/K+ transporting subunit beta 2)
- ATP1B3 (ATPase Na+/K+ transporting subunit beta 3)
- ATP1B1 (ATPase Na+/K+ transporting subunit beta 1)
- FXYD2 (FXYD domain containing ion transport regulator 2)
- ATP1A2 (ATPase Na+/K+ transporting subunit alpha 2)
- TSHB (thyroid stimulating hormone subunit beta)
- CCN2 (cellular communication network factor 2)
- TAC1 (tachykinin precursor 1)
- NOS3 (nitric oxide synthase 3)
- STAT3 (signal transducer and activator of transcription 3)
- PAX8 (paired box 8)
- ABCB1 (ATP binding cassette subfamily B member 1)
- TNF (tumor necrosis factor)
- RGS4 (regulator of G protein signaling 4)
- RORC (RAR related orphan receptor C)
- NR3C1 (nuclear receptor subfamily 3 group C member 1)
- CYP2C9 (cytochrome P450 family 2 subfamily C member 9)
- CYP2C19 (cytochrome P450 family 2 subfamily C member 19)
- CYP1A2 (cytochrome P450 family 1 subfamily A member 2)
- ATAD5 (ATPase family AAA domain containing 5)
- CYP2D6 (cytochrome P450 family 2 subfamily D member 6 (gene/pseudogene))
- IDH1 (isocitrate dehydrogenase (NADP(+)) 1)
- CYP3A4 (cytochrome P450 family 3 subfamily A member 4)
- GMNN (geminin DNA replication inhibitor)
- NFE2L2 (NFE2 like bZIP transcription factor 2)
- AR (androgen receptor)

Link: https://dgidb.org/results?searchType=drug&searchTerms=DIGOXIN
